NLRC5
Homo sapiens, miEAA, miRTarBase mature

microRNAs (22):
- hsa-miR-1184
- hsa-miR-218-5p
- hsa-miR-3126-3p
- hsa-miR-3158-5p
- hsa-miR-940
- hsa-miR-4794
- hsa-miR-4692
- hsa-miR-6811-5p
- hsa-miR-149-5p
- hsa-miR-17-3p
- hsa-miR-6504-5p
- hsa-miR-4514
- hsa-miR-3064-5p
- hsa-miR-664a-5p
- hsa-miR-34a-5p
- hsa-miR-6511b-5p
- hsa-miR-6893-5p
- hsa-miR-452-3p
- hsa-miR-216b-5p
- hsa-miR-1205
- hsa-miR-6808-5p
- hsa-miR-4736
